microRNA set: mmu04710 Circadian rhythm mammal
Species: Mus musculus
Database: miEAA, miRWalk Pathways mature

microRNAs (14):
mmu-miR-122-5p, mmu-miR-142a-3p, mmu-miR-149-5p, mmu-miR-155-5p, mmu-miR-15a-5p, mmu-miR-181a-5p, mmu-miR-19b-3p, mmu-miR-30e-5p, mmu-miR-324-3p, mmu-miR-340-5p, mmu-miR-425-5p, mmu-miR-494-3p, mmu-miR-541-5p, mmu-miR-9-5p
